# pyruvate decarboxylation to acetyl-CoA

Organism: Canis lupus familiaris
Source: Gene Ontology annotations
Aspect: biological process
Evidence codes: IBA biological aspect of ancestor; IEA electronic annotation; ISS sequence or structural similarity

The chemical reactions and pathways resulting in the formation of acetyl-CoA from pyruvate.  In most organisms, this pathway links glycolysis to the TCA cycle, by a series of three reactions carried out by a multisubunit complex called the 'pyruvate dehydrogenase complex', even though pyruvate dehydrogenase activity describes only one of those reactions. The combination of the three reactions can be summarized as: pyruvate + coenzyme A + NAD+ -> acetyl-CoA + CO2 + NADH.

Genes annotated directly (5):
- DLAT (dihydrolipoamide S-acetyltransferase): involved in, IEA; IBA
- DLD (dihydrolipoamide dehydrogenase): involved in, IEA; ISS
- LOC119879505 (pyruvate dehydrogenase E1 component subunit beta, mitochondrial-like): involved in, IEA; IBA
- PDHA1 (pyruvate dehydrogenase E1 subunit alpha 1): involved in, IEA; ISS
- PDHX (pyruvate dehydrogenase complex component X): involved in, IEA

Identifier: GO:0006086
Synonyms: acetyl-CoA anabolism from pyruvate; acetyl-CoA biosynthetic process from pyruvate; acetyl-CoA formation from pyruvate; acetyl-CoA synthesis from pyruvate; oxidative decarboxylation of pyruvate; pyruvate dehydrogenase pathway
Parent terms: is a acetyl-CoA biosynthetic process; is a pyruvate metabolic process; part of aerobic respiration
